# LILRB4

Organism: Homo sapiens
Source: miEAA, miRTarBase mature

microRNAs (2):
- hsa-let-7a-5p
- hsa-miR-335-5p
